Organism: Mus musculus
Source: singleCellBase
Tissue: Liver

Markers, PMID 30283141 (4):
Cd79a, Cd19, Cd79b, Cd74

Markers, PMID 30762896 (1):
- Cd79a (CD79A antigen (immunoglobulin-associated alpha))

Markers, PMID 31398325 (1):
Ebf1

Markers, PMID 31398325 (1):
- Jchain (immunoglobulin joining chain)

Markers, PMID 31747600 (5):
- Cd79b (CD79B antigen)
- Cd19 (CD19 antigen)
- Cd38 (CD38 antigen)
- Igll1 (immunoglobulin lambda-like polypeptide 1)
- Cd79a (CD79A antigen (immunoglobulin-associated alpha))

Markers, PMID 32362324 (20):
Cd19, Cd2, Cd24a, Cd37, Cd79a, Cd79b, Ebf1, Fcmr, Foxp1, Gm31243, H2-DMb2, H2-Ob, Ltb, Ly6d, Ms4a1, Mzb1, Napsa, Ptprcap, Ralgps2, Siglecg

Markers, PMID 32362324 (20):
Creld2 Derl3 Eaf2 Edem1 Fkbp11 Gm30211 H13 Hsp90b1 Jchain Manf Mzb1 Pdia4 Pou2af1 Sdf2l1 Sec11c Slpi Ssr4 Tnfrsf17 Txndc5 Xbp1

Markers, PMID 32513687 (1):
Cd79a

Markers, PMID 32888418 (4):
Ms4a1 H2-Aa Cd19 Cd79a

Markers, PMID 33106666 (7):
Cd79b, Fcmr, Fcer2a, Siglecg, Ms4a1, Cd79a, Cd19

Markers, PMID 33391261 (6):
- H2-Aa (histocompatibility 2, class II antigen A, alpha)
- Cd79b (CD79B antigen)
- Igkc (immunoglobulin kappa constant)
- Cd74 (CD74 antigen (invariant polypeptide of major histocompatibility complex, class II antigen-associated))
- H2-Ab1 (histocompatibility 2, class II antigen A, beta 1)
- H2-Eb1 (histocompatibility 2, class II antigen E beta)

Cell type: B cells, Liver
Subtypes: Circulating B cells; Plasma cells; Mature B cells
Papers: Single-cell transcriptomics of 20 Mouse organs creates a Tabula Muris | Tissue Repair in the Mouse Liver Following Acute Carbon Tetrachloride Depends on Injury-Induced Wnt/beta-Catenin Signaling | Landscape of Intercellular Crosstalk in Healthy and NASH Liver Revealed by Single-Cell Secretome Gene Analysis | Intestinal IL-17R Signaling Constrains IL-18-Driven Liver Inflammation by the Regulation of Microbiome-Derived Products | Niche-Specific Reprogramming of Epigenetic Landscapes Drives Myeloid Cell Diversity in Nonalcoholic Steatohepatitis
